Set: GOBP_FATTY_ACYL_COA_METABOLIC_PROCESS
Species: Homo sapiens
Database: MSigDB 2026.2.Hs, GO biological process
Description: fatty-acyl-CoA metabolic process
Exact source: GO:0035337

Members (45):
ACACA, ACSM2A, FASN, ACAT1, NUDT8, PPT2, ACSL4, CBR4, GCDH, FITM2, DBT, ELOVL3, ACSL1, PPT1, HACD2, ELOVL4, DLD, ELOVL1, ELOVL5, ACSL6, NUDT19, FAR2, TECR, HTD2, ELOVL7,
MMUT, ACSF3, ACOT7, DGAT1, NUDT7, ACSBG1, BCKDHA, ACSL3, ACSBG2, FAR1, DGAT2, ACSL5, ELOVL2, HSD17B4, HSD17B12, THEM5, ELOVL6, SLC27A2, BCKDHB, HACD1
